# retinal arterial tortuosity

Organism: Danio rerio
Source: Alliance of Genome Resources disease annotations
Evidence codes: IEA electronic annotation

An artery disease characterized by pronounced tortuosity of second- and third-order retinal arteries with normal first-order arteries and venous system that has material basis in heterozygous mutation in the COL4A1 gene on chromosome 13q34.

Associated genes (1):
- col4a1 (collagen, type IV, alpha 1): implicated via orthology, IEA based on COL4A1 (Hsa)

Identifier: DOID:0111547
Synonyms: RATOR; retinal arteriolar tortuosity; RETINAL HEMORRHAGE WITH VASCULAR TORTUOSITY; tortuosity of retinal arteries
Parent terms: is a autosomal dominant disease; is a artery disease; is a retinal disease; is a Retinal Hemorrhage; is a Vascular Malformations
